Organism: Homo sapiens
Source: Probes & Drugs

Targets (5):
- HTR1A (5-hydroxytryptamine receptor 1A): biochemical pActivity 8.4
- HTR1B (5-hydroxytryptamine receptor 1B): biochemical pActivity 5.75
- HTR2A (5-hydroxytryptamine receptor 2A): biochemical pActivity 7.16
- HTR2B (5-hydroxytryptamine receptor 2B): biochemical pActivity 7.16
- HTR2C (5-hydroxytryptamine receptor 2C): biochemical pActivity 7.16

Compound: PD017558
